# TGIF2 (TGFB induced factor homeobox 2)

Organism: Homo sapiens
Source: ChEA3 tissue library, breast
Content: genes co-expressed with the factor in samples of this tissue

Co-expressed genes (300):
VHL, TAF11, TUBD1, GINS1, DCLRE1B, NELFCD, DCAF7, MAZ, PSPC1, PRMT6, COIL, LMNB1, CEP15, FRAT2, RPL30, HENMT1, POLE3, ZNF48, UBR7, FTSJ3, UNG, UBFD1, TATDN2, TACO1, TLK2,
GID8, NRAS, APH1A, DHX40, ENSA, RAD51C, HEATR6, SKA2, MTMR4, MCM7, RPL32, BOD1, SMARCD2, BRIP1, CDK4, KIF22, TRIM37, BCAS2, RBM4, THOC7, DNMT3B, CTCF, RPS6KB1, ZNF572, EIF4B,
PPAT, GABPB1, PPM1D, RBM8A, SMG8, TSPYL5, TMEM97, PFDN4, PSMD4, USP32, HMGN1, GSTZ1, FBP1, ZBTB2, TIMELESS, LSM14B, NOL11, TCFL5, CBX8, TYW2, PGAM5, MCM2, ANKRD18EP, ZNF14, CSDE1,
ISOC1, MREG, PSMD6, RTF2, LAGE3, RAD54B, BCAS3, APPBP2, KRT18, CSTF1, SRSF9, LYSET, B3GALNT1, CCDC117, NUCKS1, EARS2, HIPK1, CBX1, DDX23, HNRNPF, SMTNL2, TDRKH, GTF2E1, MRPL10, MRPL9,
GZF1, TOP2B, TIMCC, AP4B1, TTF2, MTHFD1, TP53, GFRA1, EIF4A3, INTS2, TMPO, DCTN5, ERH, FANCI, SIKE1, PARD6B, RFX5, RMND1, BOLA1, MTMR14, PCCB, SUMO3, NBN, RAD23B, RMI2,
FAM217B, ZFP1, THUMPD3, TUBA5P, RP11-382A20.3, RFWD3, HNRNPC, CDYL2, GTF3C4, HMGN2, STARD7, DBF4, RPL15, C14orf132, PRELID3B, HLTF, GREB1, NUP107, SUPT4H1, SAMD15, FANCD2, SET, ZBTB42, NHP2, DDX6,
DNAJC22, ATXN7L3B, RNF139, EMC9, SIX4, MOAP1, H3-3B, TMEM229B, PPP1CA, NR1D2, MYEF2, RAE1, NGRN, ALKBH4, SF3B2, KRT8, SF3B3, TBL1X, DYNLL2, KBTBD4, NONO, SRSF1, NSD2, NCOA3, NOA1,
ZBTB12, PSMB4, E2F6, TATDN1, BLM, ZNF239, STRBP, TMEM183A, GPR27, ASCL2, MYBL2, LSG1, DNAAF2, MRM2, TMED8, PIERCE1, PPP1R15B, PRC1, RITA1, FTCDNL1, ARF3, PRIM1, MED13, TBC1D30, CCNF,
ZBTB10, PREX1, RBM4B, RCC2, ESPL1, VSIG10, ATP5MC2, CBFA2T3, ARPP19, ZNF627, NUP210, UBTF, MKS1, ZNF217, KANSL2, RPLP0, TDG, EIF3E, GLE1, ADAMTS19, ZNF252P, ZNRF1, SART3, CBX2, TRMO,
CBS, SENP1, FAM120AOS, RPL7A, DUS4L, GRHL2, STYX, ARL6IP1, ZDHHC4, SPOPL, MRGBP, MRPS16, NIPSNAP1, ZNF287, MCM4, CERS1, SMKR1, CERS2, SETDB1, TBX2, CDKN1B, TFAP2C, AURKA, ADAM11, ADRA2C,
SLC25A15, PPP1R3D, CCZ1B, SIN3A, JADE3, METTL2A, ZMYND11, NINL, MB21D2, ZNF687, PPM1E, RPS10, GNPNAT1, DPY19L4, FBXO45, SEPHS1, FAM86JP, SLC25A38, RNF223, RPS2, GMPS, ALG1L1P, CWF19L1, POP7, TDH,
CHCHD4, LARGE1, CHD6, PRR11, FOXD4L3, EEIG2, SLC25A24, RCC1, RPL8, SAPCD2, RBMX, ZNF629, DNAJC14, CDT1, STARD10, RPSAP53, VTI1B, DRC10, FREM2, VPS72, WDR5, SAE1, RGS9BP, BAG5, UBR5
